Organism: Mus musculus
Source: MSigDB 2026.2.Mm, GO biological process

Members (75):
- Abca2 (ATP-binding cassette, sub-family A member 2)
- Abca7 (ATP-binding cassette, sub-family A member 7)
- Adipoq (adiponectin, C1Q and collagen domain containing)
- Ank3 (ankyrin 3, epithelial)
- Ankrd13a (ankyrin repeat domain 13a)
- Ankrd13b (ankyrin repeat domain 13b)
- Ankrd13d (ankyrin repeat domain 13 family, member D)
- Anxa2 (annexin A2)
- Apoc1 (apolipoprotein C-I)
- Apoc2 (apolipoprotein C2)
- Apoc3 (apolipoprotein C-III)
- Appl1 (adaptor protein, phosphotyrosine interaction, PH domain and leucine zipper containing 1)
- Atg3 (autophagy related 3)
- Atg5 (autophagy related 5)
- Atg7 (autophagy related 7)
- Atxn2 (ataxin 2)
- B2m (beta-2 microglobulin)
- Cav1 (caveolin 1, caveolae protein)
- Cd300a (CD300A molecule)
- Cd300lf (CD300 molecule like family member F)
- Cd47 (CD47 antigen (Rh-related antigen, integrin-associated signal transducer))
- Cnn2 (calponin 2)
- Csk (c-src tyrosine kinase)
- Dlg4 (discs large MAGUK scaffold protein 4)
- Dysf (dysferlin)
- Epha3 (Eph receptor A3)
- Fcgr2b (Fc receptor, IgG, low affinity IIb)
- Fmr1 (fragile X messenger ribonucleoprotein 1)
- Hmgb1 (high mobility group box 1)
- Lgals3 (lectin, galactose binding, soluble 3)
- Lrpap1 (low density lipoprotein receptor-related protein associated protein 1)
- Lrrtm1 (leucine rich repeat transmembrane neuronal 1)
- Lrrtm2 (leucine rich repeat transmembrane neuronal 2)
- Lrsam1 (leucine rich repeat and sterile alpha motif containing 1)
- Mctp1 (multiple C2 domains, transmembrane 1)
- Mtmr2 (myotubularin related protein 2)
- Necab2 (N-terminal EF-hand calcium binding protein 2)
- Neu3 (neuraminidase 3)
- Noc4l (NOC4 like)
- Nr1h2 (nuclear receptor subfamily 1, group H, member 2)
- Nr1h3 (nuclear receptor subfamily 1, group H, member 3)
- Pacsin1 (protein kinase C and casein kinase substrate in neurons 1)
- Pacsin2 (protein kinase C and casein kinase substrate in neurons 2)
- Pacsin3 (protein kinase C and casein kinase substrate in neurons 3)
- Pcsk9 (proprotein convertase subtilisin/kexin type 9)
- Picalm (phosphatidylinositol binding clathrin assembly protein)
- Pip4p2 (phosphatidylinositol-4,5-bisphosphate 4-phosphatase 2)
- Plscr1 (phospholipid scramblase 1)
- Prom2 (prominin 2)
- Prtn3 (proteinase 3)
- Pten (phosphatase and tensin homolog)
- Rabgef1 (RAB guanine nucleotide exchange factor (GEF) 1)
- Rack1 (receptor for activated C kinase 1)
- Rin3 (Ras and Rab interactor 3)
- Rubcn (RUN domain and cysteine-rich domain containing, Beclin 1-interacting protein)
- Scamp5 (secretory carrier membrane protein 5)
- Sdcbp (syndecan binding protein)
- Sftpd (surfactant associated protein D)
- Sh3gl3 (SH3-domain GRB2-like 3)
- Siglece (sialic acid binding Ig-like lectin E)
- Sirpa (signal-regulatory protein alpha)
- Sirpb1a (signal-regulatory protein beta 1A)
- Sirpb1b (signal-regulatory protein beta 1B)
- Sirpb1c (signal-regulatory protein beta 1C)
- Snph (syntaphilin)
- Snx3 (sorting nexin 3)
- Snx33 (sorting nexin 33)
- Stx1b (syntaxin 1B)
- Syt11 (synaptotagmin XI)
- Tgfb1 (transforming growth factor, beta 1)
- Tlr2 (toll-like receptor 2)
- Tsc2 (TSC complex subunit 2)
- Ubqln2 (ubiquilin 2)
- Unc119 (unc-119 lipid binding chaperone)
- Wdr54 (WD repeat domain 54)

Set: GOBP_NEGATIVE_REGULATION_OF_ENDOCYTOSIS
negative regulation of endocytosis
Exact source: GO:0045806
